# positive regulation of microtubule polymerization

Organism: Arabidopsis thaliana
Source: Gene Ontology annotations
Aspect: biological process
Evidence codes: IDA direct assay

Any process that activates or increases the frequency, rate or extent of microtubule polymerization.

Genes annotated directly (1):
- MAP65-1 (microtubule-associated proteins 65-1): acts upstream of or within, IDA PMID:15908607

Shown not to apply (1):
- ATMAP65-6 (Microtubule associated protein (MAP65/ASE1) family protein): involved in, IDA PMID:15908607

Further genes annotated to more specific terms (2):
AT5G17410, SPC98

Identifier: GO:0031116
Synonyms: up regulation of microtubule polymerization; up-regulation of microtubule polymerization; upregulation of microtubule polymerization
Parent terms: is a positive regulation of microtubule polymerization or depolymerization; is a regulation of microtubule polymerization; is a positive regulation of protein polymerization; is a positive regulation of supramolecular fiber organization
Regulates: positively regulates microtubule polymerization
Child terms with annotated genes: positive regulation of microtubule nucleation (2)
